microRNA set: negative regulation of oocyte development (GO:0060283)
Species: Rattus norvegicus
Database: miEAA, GO Annotations indirect mature

microRNAs (3):
rno-miR-1-3p, rno-miR-206-3p, rno-miR-320-3p
